enzyme-linked receptor protein signaling pathway
Canis lupus familiaris, Gene Ontology annotations

The series of molecular signals initiated by an extracellular ligand binding to a receptor on the surface of the target cell, where the receptor possesses catalytic activity or is closely associated with an enzyme such as a protein kinase, and ending with the regulation of a downstream cellular process, e.g. transcription.

Identifier: GO:0007167
Synonyms: enzyme linked receptor protein signaling pathway; enzyme linked receptor protein signalling pathway
Parent terms: is a cell surface receptor signaling pathway
Child terms with annotated genes: receptor guanylyl cyclase signaling pathway (10); cell surface receptor protein tyrosine kinase signaling pathway (272); cell surface receptor protein serine/threonine kinase signaling pathway (116); leukemia inhibitory factor signaling pathway (5)
Aspect: biological process
Further genes annotated only to more specific terms: 390
Evidence codes: IBA biological aspect of ancestor; IEA electronic annotation

Genes annotated directly (5):
- CNKSR2 (connector enhancer of kinase suppressor of Ras 2): involved in, IBA
- CRKL (CRK like proto-oncogene, adaptor protein): involved in, IBA; IEA
- A0A8I3NGQ0: involved in, IBA; IEA
- IPCEF1 (interaction protein for cytohesin exchange factors 1): involved in, IBA
- CNKSR1 (connector enhancer of kinase suppressor of Ras 1): involved in, IBA

Genes annotated directly: involved in, IEA (6):
- FARP1 (FERM, ARH/RhoGEF and pleckstrin domain protein 1)
- MUSK (muscle associated receptor tyrosine kinase)
- NCK1 (NCK adaptor protein 1)
- NCK2 (NCK adaptor protein 2)
- LRP4 (LDL receptor related protein 4)
- AXL (AXL receptor tyrosine kinase)
